# GOBP_EMBRYO_DEVELOPMENT_ENDING_IN_BIRTH_OR_EGG_HATCHING

Organism: Homo sapiens
Source: MSigDB 2026.2.Hs, GO biological process

embryo development ending in birth or egg hatching

Members (250):
ACVR1C, ADAM10, AKIRIN2, ALDH1A2, ALX1, ARL13B, ARNT2, ASCL2, ATF2, ATP6AP2, BAP1, BBS4, BCL10, BMP2, BMP4, BMP5, BMP7, BMPR1A, CAMSAP3, CASP8, CDX1, CDX2, CELF1, CELF4, CELSR1,
CHD7, CHRD, CNOT1, CNOT2, CNOT3, COBL, COL1A1, COL2A1, COL3A1, CRB2, CRIPTO, CTDSPL2, CTNNB1, CUL4A, DACT1, DEAF1, DLC1, DLL1, DLX1, DLX2, DLX3, DLX4, DLX5, DLX6, DSCAML1,
DSP, DVL1, DVL2, DYNC2I1, E2F7, E2F8, EDN1, EDNRA, EIF4A3, EMP2, EOMES, FGF2, FGFR1, FGFR2, FLCN, FOLR1, FOXB1, FOXC1, FOXC2, FOXD3, FOXF1, FOXI1, FOXI3, FURIN, FUT8,
FUZ, GATA3, GCM1, GGNBP2, GLI2, GPR161, GRHL2, GRHL3, GSC, HAND1, HAND2, HDAC3, HES1, HES5, HEY1, HEY2, HINFP, HOPX, HORMAD1, HOXA1, HOXA11, HOXA2, HOXA3, HOXA4, HOXA9,
HOXB3, HOXB4, HOXB9, HOXC11, HOXC4, HOXC9, HOXD11, HOXD3, HOXD4, HOXD9, HUS1, IFITM5, IFT122, IGF1, IGF2, INTU, IRX5, ISL1, KAT5, KBTBD8, KDM2B, KIAA1217, KLHL12, LFNG, LHX1,
LIG4, LMO4, LRP2, LRP6, MARCKS, MBNL1, MEGF8, MESP1, MESP2, MFRP, MT-ND4, MTHFD1, MTHFD1L, MTHFR, MYH6, NASP, NBN, NIPBL, NKD1, NKX2-5, NKX2-6, NKX3-1, NOG, NOLC1, NPM2,
NR5A2, NRBP1, OSR1, OSR2, OXT, OXTR, PAX1, PAX2, PCSK5, PDCD6, PDGFB, PDGFRA, PEF1, PHACTR4, PKD1, PKD2, PLK4, PLXNA2, PLXNB2, POLR1B, POU5F1, PPP2R3A, PRICKLE1, PRICKLE2, PROX1,
PTCH1, PTPRR, RAI2, RALA, RBP4, RBPJ, RICTOR, RIPPLY1, RIPPLY2, RIPPLY3, SCEL, SCRIB, SEMA3C, SEMA4C, SIX1, SIX4, SKI, SLC2A10, SLC39A12, SOX11, SOX15, SOX8, SOX9, SRF, SSBP3,
STIL, STOX2, SULF1, SULF2, TAF10, TBX1, TBX18, TBX2, TBXT, TCAP, TCOF1, TET1, TFAP2A, TFAP2C, TFEB, TGFB1, TGFB2, TGFB3, TGFBR1, TGFBR2, TLE6, TMED2, TMEM107, TRAF6, TRIM71,
TRIP6, TSC2, TWIST1, UBR3, UCMA, UPB1, USP22, VANGL2, VASP, VEGFA, VPS54, WDPCP, WDR74, WNT11, WNT5A, WNT7B, WNT8A, WNT9A, XYLT1, ZIC3, ZNF358, ZNF568, ZNF850, ZP3, ZPR1

Exact source: GO:0009792
